Organism: Homo sapiens
Source: Human Phenotype Ontology gene annotations

Genes with this phenotype in their diseases (19):
- ANK1 (ankyrin 1): Hereditary spherocytosis (ORPHA:822, occasional)
- CD28 (CD28 molecule): Sézary syndrome (ORPHA:3162, occasional)
- CTLA4 (cytotoxic T-lymphocyte associated protein 4): Sézary syndrome (ORPHA:3162, occasional)
- EPB41 (erythrocyte membrane protein band 4.1): Hereditary elliptocytosis (ORPHA:288, very rare)
- EPB42 (erythrocyte membrane protein band 4.2): Hereditary spherocytosis (ORPHA:822, occasional)
- GYPC (glycophorin C (Gerbich blood group)): Hereditary elliptocytosis (ORPHA:288, very rare)
- HAVCR2 (hepatitis A virus cellular receptor 2): Subcutaneous panniculitis-like T-cell lymphoma (ORPHA:86884, frequent)
- MVK (mevalonate kinase): hyperimmunoglobulinemia D with periodic fever (OMIM:260920, 38/50)
- NLRP3 (NLR family pyrin domain containing 3): familial cold autoinflammatory syndrome 1 (OMIM:120100)
- PKHD1 (PKHD1 ciliary IPT domain containing fibrocystin/polyductin): Caroli disease (ORPHA:53035, occasional)
- SLC4A1 (solute carrier family 4 member 1 (Diego blood group)): Hereditary spherocytosis (ORPHA:822, occasional)
- SPTA1 (spectrin alpha, erythrocytic 1): Hereditary spherocytosis (ORPHA:822, occasional); Hereditary elliptocytosis (ORPHA:288, very rare)
- SPTB (spectrin beta, erythrocytic): Hereditary spherocytosis (ORPHA:822, occasional); Hereditary elliptocytosis (ORPHA:288, very rare)
- TBK1 (TANK binding kinase 1): Herpes simplex virus encephalitis (ORPHA:1930, occasional)
- TICAM1 (TIR domain containing adaptor molecule 1): Herpes simplex virus encephalitis (ORPHA:1930, occasional)
- TLR3 (toll like receptor 3): Herpes simplex virus encephalitis (ORPHA:1930, occasional)
- TNFRSF1B (TNF receptor superfamily member 1B): Sézary syndrome (ORPHA:3162, occasional)
- TRAF3 (TNF receptor associated factor 3): Herpes simplex virus encephalitis (ORPHA:1930, occasional)
- UNC93B1 (unc-93B1 regulator of TLR signaling): Herpes simplex virus encephalitis (ORPHA:1930, occasional)

Further genes annotated to more specific terms (2):
HADHA, HADHB

Phenotype: Chills
A sudden sensation of feeling cold.
Identifier: HP:0025143
Parent terms: is a Constitutional symptom
Child terms with annotated genes: Rigors (2)
